# ECM proteoglycans

Organism: Homo sapiens
Source: miEAA, miRPathDB Reactome mature

microRNAs (3):
- hsa-miR-29b-3p
- hsa-miR-29a-3p
- hsa-miR-422a
